# Breast_Kim06_33genes_UpRegulated

Organism: Homo sapiens
Source: GeneSigDB
Tissue: Breast
Study organism: Human
Platform: affy_HG-U95Av2
Source paper: PMID 17178900, Table1a1

Table 1a. Genes up-regulated by LGD1069 at 24 hours in HMECs

Genes (30):
VAMP8, ITPR1, CTSH, DKK1, LOXL2, DEPP1, TM4SF1, SPARC, PNRC1, IGFBP6, MAF, DDIT4, S100A9, PLOD2, AKR1C3, SCD, MLLT11, ADIRF, ARL6IP5, ITM2A, GPM6B, SMAD5, TSC22D3, CAT, DHRS3,
IL15, ADD3, KRT15, ITGB6, PLAT
